transcription initiation-coupled chromatin remodeling
Nakaseomyces glabratus CBS 138, Gene Ontology annotations

An epigenetic mechanism of regulation of gene expression that involves chromatin remodeling to capacitate gene expression by either modifying the chromatin fiber, the nucleosomal histones, or the DNA.

Identifier: GO:0045815
Synonyms: chromatin-mediated maintenance of transcription; epigenetic maintenance of chromatin in transcription-competent conformation; maintenance of chromatin in transcription-competent conformation; transciptional initiation-coupled chromatin remodeling; transcription initiation coupled chromatin remodeling; transcription initiation coupled chromatin remodelling
Parent terms: is a positive regulation of gene expression, epigenetic; part of transcription initiation at RNA polymerase II promoter
Aspect: biological process
Evidence codes: IEA electronic annotation; IMP mutant phenotype

Genes annotated directly (4):
- ADA3: acts upstream of or within, IMP PMID:36715154
- CHD1 (chromatin-remodeling ATPase CHD1): acts upstream of or within, IEA
- GCN5 (histone acetyltransferase GCN5): acts upstream of or within, IMP PMID:36715154; IEA
- SNF2 (SWI/SNF catalytic subunit SNF2): acts upstream of or within, IEA
